Structure: muscle cell of dorsal oblique muscle 1
Species: Drosophila melanogaster
Database: Alliance of Genome Resources curated wild-type expression
Description: Any muscle cell (FBbt:00005074) that is part of some dorsal oblique muscle 1 (FBbt:00059132).
Identifier: FBbt:00110226
Synonyms: DO1 muscle cell
Parent terms: is a dorsal oblique muscle cell; part of dorsal oblique muscle 1
Child terms with annotated genes: muscle cell of A1-7 dorsal oblique muscle 1 (4)

Genes expressed here (2):
- Zasp52 (Z band alternatively spliced PDZ-motif protein 52): (embryonic stage 16, in situ reporter) PMID:23505387; (embryonic stage 17, in situ reporter) PMID:23505387
- eve (even skipped): (embryonic stage 15, in situ reporter) PMID:20708593

Further genes annotated to more specific terms (4):
mtSSB, caps, Ip6k, ko
